Organism: Rattus norvegicus
Source: Rat Genome Database disease ontology annotations
Evidence codes: ISO sequence orthology

Genes annotated directly (1):
- Klk1 (kallikrein 1): ISO from CTD; ISO from ClinVar; ISO from OMIM

Disease: Decreased Urinary Activity of Kallikrein
Identifier: DOID:9004915
Parent terms: is a inherited metabolic disorder
